Set: hairy root
Species: Homo sapiens
Database: Harmonizome dataset TISSUES Text-mining Tissue Protein Expression Evidence Scores
Description: A phase of crown gall (especially in apples) during which there is abnormal development of fine fibrous roots. (BRENDA Tissue and Enzyme Source Ontology, BTO_0004305)
Set type: tissue
Association: protein-tissue associations from automated text-mining of biomedical literature
Measurement: association by text-mining

Genes (75):
LRBA, HMGA1, GUSB, ATN1, ZNF346, QPRT, MYB, TPX2, HMGCR, NFYC, MAFF, GGPS1, SLC15A4, FDFT1, ABI3, CTDSP2, KLHL27, RMND5A, CLNK, RASGRP3, GLUL, DDC, WDHD1, DICER1, FDPS,
PRODH, ALDH18A1, PSPH, XPR1, IFNA2, ATG4C, CASD1, ATAD2, SH2D3A, SOD2, SQLE, GMPS, NIN, AMER1, LTB, CAT, RAB1A, CCL15, REG3A, ASPH, SLC35A2, GPR176, WIPF2, KLK8, HPD,
LSS, ODC1, UGP2, RBMS1, B4GALNT2, DGAT1, CYP20A1, ERN1, CST4, EN1, TPI1, RPE65, VIPR1, PCK2, RHO, BAG1, PCK1, ALLC, PNMA2, B3GAT2, LUM, FUT2, HPX, CD1C, SERPINB6
